TE-1
Homo sapiens, Harmonizome dataset GDSC Cell Line Gene Expression Profiles

A immortal human esophagus-derived cell line cell that has the characteristics: Human cell line derived from esophageal cancer. Squamous cell carcinoma. TKG0462(Deposited from Tohoku Univ.). (Cell Line Ontology, CLO_0051369)

Set type: cell line
Association: gene-cell line associations by differential expression of gene across cell lines
Measurement: gene expression by microarray

High expression (144):
HADHB, UBE2L3, SNRPD3, DHX57, USP39, CENPA, FAM149B1, CAMK2G, PSMA2, MAPK1, IMMT, PUM2, KLHL7, PPP4R1, AGMAT, PPM1G, ECD, KCNC4, CRKL, PALS2, TSLIG3A, USP14, VPS26A, SNAP29, SUPT7L,
STRN, PCSK6, TIMM23, YIPF4, MICU1, UFD1, THOC1, KIFBP, SLC1A3, ATF7IP, PPBPP2, CHMP3, S1PR5, H2AZ2, TWSG1, LOC647070, KLK5, CKAP2, DLEU1, KITLG, CCDC6, ASXL2, COL8A2, BCL2L13, B3GNT2,
ITGA2, KPNA3, KDM1A, EGR4, EIF4EBP2, MKLN1, RANBP1, MSH2, MAPRE3, KLK6, CDC45, DBF4, THUMPD2, NDUFV2, H4C1, TEX2, MCFD2, STOML2, SLC25A40, IVNS1ABP, MATCAP2, RASGRF1, GLO1, ACTL8, HPCAL4,
ANP32CP, KLRD1, RPA3, HMGN4, LRPPRC, HERC4, HP1BP3, ANKRD6, PPM1B, MAPK8, ABCD3, DDX47, SNX13, H2BC10, SAR1A, TMOD2, H2BC21, FANCG, ALX3, IFT56, FABP3, NUP42, CRIPT, NAT1, PI4KA,
TCF7L1, HSPA2, C1GALT1, GABARAPL1, PTPN14, MDM2, S100A10, KLHL12, MSH6, NCBP1, MELK, INSL6, CBY1, BCAT2, GUCY2F, GPR20, H2AC17, MAN1A2, TUBB6, PDYN, IGF2BP3, CEP192, MTAP, ANKRD53, PITPNM3,
GPSM2, CHAF1B, PON3, MAP4K3, NCOA4, SUMO1, SLC29A3, CHST11, OLFML3, PPP1CB, GSTT2, ARSF, MRPL33, VAMP8, UBAC1, FMO4, PCDH7, SDHB, FASTKD3

Low expression (130):
- ARFIP1 (ARF interacting protein 1)
- ASMTL (acetylserotonin O-methyltransferase like)
- GANAB (glucosidase II alpha subunit)
- B3GAT3 (beta-1,3-glucuronyltransferase 3)
- TMF1 (TATA element modulatory factor 1)
- GOLGA7 (golgin A7)
- KAT6A (lysine acetyltransferase 6A)
- ZBTB40 (zinc finger and BTB domain containing 40)
- ZNF764 (zinc finger protein 764)
- VDAC3 (voltage dependent anion channel 3)
- BGLAP (bone gamma-carboxyglutamate protein)
- ADGRB3 (adhesion G protein-coupled receptor B3)
- DEAF1 (DEAF1 transcription factor)
- ACVR2B (activin A receptor type 2B)
- UQCRB (ubiquinol-cytochrome c reductase binding protein)
- IKBKB (inhibitor of nuclear factor kappa B kinase subunit beta)
- TSSC4 (tumor suppressing subtransferable candidate 4)
- CCDC59 (coiled-coil domain containing 59)
- ZFHX4 (zinc finger homeobox 4)
- NFIX (nuclear factor I X)
- ZNF268 (zinc finger protein 268)
- TCF25 (TCF25 ribosome quality control complex subunit)
- LARP1 (La ribonucleoprotein 1, translational regulator)
- MUS81 (MUS81 structure-specific endonuclease subunit)
- POLB (DNA polymerase beta)
- CLCN6 (Cl-/H+ antiporter 6)
- ZNF140 (zinc finger protein 140)
- CD3D (CD3 delta subunit of T-cell receptor complex)
- DNAAF11 (dynein axonemal assembly factor 11)
- CEND1 (cell cycle exit and neuronal differentiation 1)
- RANBP10 (RAN binding protein 10)
- OSBP (oxysterol binding protein)
- ZBTB22 (zinc finger and BTB domain containing 22)
- CLK3 (CDC like kinase 3)
- KAT5 (lysine acetyltransferase 5)
- PTDSS2 (phosphatidylserine synthase 2)
- CDKL3 (cyclin dependent kinase like 3)
- TBP (TATA-box binding protein)
- PWWP2A (PWWP domain containing 2A)
- ZNF44 (zinc finger protein 44)
- SLC25A6 (solute carrier family 25 member 6)
- TAF10 (TATA-box binding protein associated factor 10)
- EIF3G (eukaryotic translation initiation factor 3 subunit G)
- ZNF136 (zinc finger protein 136)
- NAP1L4 (nucleosome assembly protein 1 like 4)
- ZNF443 (zinc finger protein 443)
- RRP8 (ribosomal RNA processing 8)
- PIK3R1 (phosphoinositide-3-kinase regulatory subunit 1)
- FABP7 (fatty acid binding protein 7)
- CEP63 (centrosomal protein 63)
- ULBP1 (UL16 binding protein 1)
- SPDEF (SAM pointed domain containing ETS transcription factor)
- ANAPC13 (anaphase promoting complex subunit 13)
- FAU (FAU ubiquitin like and ribosomal protein S30 fusion)
- PFKL (phosphofructokinase, liver type)
- ZNF551 (zinc finger protein 551)
- SF3B2 (splicing factor 3b subunit 2)
- FBXL12 (F-box and leucine rich repeat protein 12)
- MRPL23 (mitochondrial ribosomal protein L23)
- IGHD (immunoglobulin heavy constant delta)
- COX8A (cytochrome c oxidase subunit 8A)
- DPF2 (double PHD fingers 2)
- HMGN5 (high mobility group nucleosome binding domain 5)
- WDR74 (WD repeat domain 74)
- MPC1 (mitochondrial pyruvate carrier 1)
- POFUT2 (protein O-fucosyltransferase 2)
- ABCF1 (ATP binding cassette subfamily F member 1)
- WSB1 (WD repeat and SOCS box containing 1)
- FHIT (fragile histidine triad diadenosine triphosphatase)
- OMD (osteomodulin)
- DGKE (diacylglycerol kinase epsilon)
- H2AC25 (H2A clustered histone 25)
- GTPBP6 (GTP binding protein 6)
- TBC1D5 (TBC1 domain family member 5)
- TERF2IP (TERF2 interacting protein)
- SLC39A6 (solute carrier family 39 member 6)
- CA5BP1 (carbonic anhydrase 5B pseudogene 1)
- YTHDF3 (YTH N6-methyladenosine RNA binding protein F3)
- TXNL4A (thioredoxin like 4A)
- KLF3 (KLF transcription factor 3)
- PPP1R14B (protein phosphatase 1 regulatory inhibitor subunit 14B)
- ZNF549 (zinc finger protein 549)
- NARS1 (asparaginyl-tRNA synthetase 1)
- RAB4A (RAB4A, member RAS oncogene family)
- MED24 (mediator complex subunit 24)
- CLPP (caseinolytic mitochondrial matrix peptidase proteolytic subunit)
- MMP10 (matrix metallopeptidase 10)
- FBXW4 (F-box and WD repeat domain containing 4)
- PDCD2 (programmed cell death 2)
- IMPG2 (interphotoreceptor matrix proteoglycan 2)
- DDB1 (damage specific DNA binding protein 1)
- RELA (RELA proto-oncogene, NF-kB subunit)
- ZNF20 (zinc finger protein 20)
- TERF1 (telomeric repeat binding factor 1)
- MTDH (metadherin)
- SLC2A3P1 (solute carrier family 2 member 3 pseudogene 1)
- ID2 (inhibitor of DNA binding 2)
- FNTA (farnesyltransferase, CAAX box, subunit alpha)
- TBL1X (transducin beta like 1 X-linked)
- HPGD (15-hydroxyprostaglandin dehydrogenase)
- RBCK1 (RANBP2-type and C3HC4-type zinc finger containing 1)
- MTMR9 (myotubularin related protein 9)
- NAG18
- CDKN1C (cyclin dependent kinase inhibitor 1C)
- VPS33A (VPS33A core subunit of CORVET and HOPS complexes)
- MAP6D1 (MAP6 domain containing 1)
- TNFSF4 (TNF superfamily member 4)
- RNH1 (ribonuclease/angiogenin inhibitor 1)
- CRBN (cereblon)
- OGFOD1 (2-oxoglutarate and iron dependent oxygenase domain containing 1)
- MAN2C1 (mannosidase alpha class 2C member 1)
- TTTY1 (testis expressed transcript, Y-linked 1)
- ZNF343 (zinc finger protein 343)
- LRP4 (LDL receptor related protein 4)
- ATP6V1G2 (ATPase H+ transporting V1 subunit G2)
- THAP1 (THAP domain containing 1)
- NUP98 (nucleoporin 98 and 96 precursor)
- XPA (XPA, DNA damage recognition and repair factor)
- HTR3A (5-hydroxytryptamine receptor 3A)
- NRG2 (neuregulin 2)
- YARS1 (tyrosyl-tRNA synthetase 1)
- GPR157 (G protein-coupled receptor 157)
- ODC1 (ornithine decarboxylase 1)
- COX7C (cytochrome c oxidase subunit 7C)
- DIMT1 (DIM1 rRNA methyltransferase and ribosome maturation factor)
- SMARCE1 (SWI/SNF related BAF chromatin remodeling complex subunit E1)
- PTGDR2 (prostaglandin D2 receptor 2)
- NDUFA6 (NADH:ubiquinone oxidoreductase subunit A6)
- EML3 (EMAP like 3)
- GRIK1 (glutamate ionotropic receptor kainate type subunit 1)
